Gene list: LGR5+ Stem Cell Large Intestine Human
Species: Homo sapiens
Database: Enrichr library CellMarker 2024
Set type: marker genes of a cell type
Resource: http://bio-bigdata.hrbmu.edu.cn/CellMarker/

Genes (52):
- CHMP4C (charged multivesicular body protein 4C)
- RNF186 (ring finger protein 186)
- SFN (stratifin)
- GDF15 (growth differentiation factor 15)
- SULT1B1 (sulfotransferase family 1B member 1)
- GPX2 (glutathione peroxidase 2)
- EVPL (envoplakin)
- GJB1 (gap junction protein beta 1)
- HSD17B2 (hydroxysteroid 17-beta dehydrogenase 2)
- ADH1C (alcohol dehydrogenase 1C (class I), gamma polypeptide)
- PLEKHH1 (pleckstrin homology, MyTH4 and FERM domain containing H1)
- SOX9 (SRY-box transcription factor 9)
- DAPK2 (death associated protein kinase 2)
- LY6G6D (lymphocyte antigen 6 family member G6D)
- LGR5 (leucine rich repeat containing G protein-coupled receptor 5)
- SLPI (secretory leukocyte peptidase inhibitor)
- SLC27A2 (solute carrier family 27 member 2)
- PLAGL2 (PLAG1 like zinc finger 2)
- EFNA3 (ephrin A3)
- CHP2 (calcineurin like EF-hand protein 2)
- SCAND3 (SCAN domain containing 3)
- ACVR1C (activin A receptor type 1C)
- PCSK9 (proprotein convertase subtilisin/kexin type 9)
- ATP10B (ATPase phospholipid transporting 10B (putative))
- RNF157 (ring finger protein 157)
- HNF1A (HNF1 homeobox A)
- RGMB (repulsive guidance molecule BMP co-receptor b)
- MYOM3 (myomesin 3)
- CLDN2 (claudin 2)
- MGST1 (microsomal glutathione S-transferase 1)
- GOLT1A (golgi transport 1A)
- ITPKC (inositol-trisphosphate 3-kinase C)
- LIPG (lipase G, endothelial type)
- PTGDR (prostaglandin D2 receptor)
- CFTR (CF transmembrane conductance regulator)
- TAF4B (TATA-box binding protein associated factor 4b)
- PKP2 (plakophilin 2)
- CDCA7 (cell division cycle associated 7)
- DDC (dopa decarboxylase)
- LEFTY1 (left-right determination factor 1)
- TMEM171 (transmembrane protein 171)
- OLFM4 (olfactomedin 4)
- PPP1R1B (protein phosphatase 1 regulatory inhibitor subunit 1B)
- CYP2A6 (cytochrome P450 family 2 subfamily A member 6)
- TSPAN8 (tetraspanin 8)
- NOX1 (NADPH oxidase 1)
- SLC38A4 (solute carrier family 38 member 4)
- ZNF296 (zinc finger protein 296)
- F2RL1 (F2R like trypsin receptor 1)
- ARSL (arylsulfatase L)
- CLDN15 (claudin 15)
- GJB2 (gap junction protein beta 2)
